Organism: Homo sapiens
Source: Harmonizome dataset Pathway Commons Protein-Protein Interactions
Set type: interacting protein
Association: protein-protein associations from low-throughput or high-throughput protein-protein interaction data
Measurement: association by data aggregation

Genes (1):
- SOX10 (SRY-box transcription factor 10)

Gene list: PRRX2
paired related homeobox 2. The DNA-associated protein encoded by this gene is a member of the paired family of homeobox proteins. Expression is localized to proliferating fetal fibroblasts and the developing dermal layer, with downregulated expression in adult skin. Increases in expression of this gene during fetal but not adult wound healing suggest a possible role in mechanisms that control mammalian dermal regeneration and prevent formation of scar response to wounding. The expression patterns provide evidence consistent with a role in fetal skin development and a possible role in cellular proliferation. [provided by RefSeq, Jul 2008] (NCBI Entrez Gene Database, 51450)
Link: http://www.ncbi.nlm.nih.gov/gene/51450
